microtubule polymerization or depolymerization (GO:0031109)
Drosophila melanogaster, FlyEnrichr library GO Biological Process 2018

Set type: genes annotated to a Gene Ontology biological process

Genes (12):
- atl (atlastin)
- ens (ensconsin)
- Kat60 (Katanin 60)
- kat80 (katanin 80)
- Khc (Kinesin heavy chain)
- Klp10A (Kinesin-like protein at 10A)
- Klp67A (Kinesin-like protein at 67A)
- msps (mini spindles)
- ringer (ringmaker)
- Sas-4 (Spindle assembly abnormal 4)
- stai (stathmin)
- Tbce (Tubulin-binding cofactor E)
